Organism: Candida tropicalis MYA-3404
Source: Gene Ontology annotations
Aspect: molecular function
Evidence codes: IEA electronic annotation

Genes annotated directly: enables, IEA (341):
CTRG_01426 MRR1 CTRG_01992 ZSF1 HIS4 CTRG_00611 CTRG_06176 CTRG_05634 ZCF17 ZCF30 ZCF38 SUT1 CTF1 RGA2 UME6 NRP1 ADA2 FPG1 STP4 DAL81 UPC2 SEF1 ZCF22 ADH1 CTRG_01791
GLO3 ZRT2 ASH1 NOT4 MIG1 FCA1 CTRG_01953 AGE3 BRG1 HST2 ZPR1 TAC1 CTRG_04538 ZCF26 CWT1 IFR2 CTRG_00281 YTH1 LYS144 NBN1 YIM1 LAP4 ARG81 ZCF32 CTRG_01400
LYS142 CTRG_00402 CTRG_05127 FAR1 CTRG_01401 FCR1 SIZ1 CTRG_02907 CTRG_04671 CTRG_03707 UGA3 WAR1 CTRG_02532 AXL1 CTRG_00344 ROB1 FGR3 CTRG_03475 CTRG_02199 ZCF21 CTRG_01241 CTRG_05804 CTRG_00091 CYM1 REI1
CTRG_01104 TEA1 CTRG_02928 QCR2 CTRG_00994 FDH3 ZCF5 HST1 ACE2 CTRG_00538 ZRT1 CTRG_03087 CTRG_04997 MNL1 IFE1 CTRG_02152 ADR1 PMI1 SPP1 CTRG_02498 CTRG_00162 CTRG_05933 CTRG_05087 CTRG_02089 XYL2
CTRG_02828 TRY5 GAT1 ZCF27 CTRG_05122 CTRG_04076 CTRG_04651 CTRG_05776 CTRG_01105 AHR1 CTRG_01737 UME7 ADH2 ETR1 CTRG_06129 PRA1 CTRG_04130 CTRG_03218 BCR1 ZCF9 PPR1 MAS2 BRE1 CTRG_04166 HEX3
GAL4 SUC1 CTRG_00904 CTRG_00391 CTRG_03924 CSR1 RAD18 CTRG_05358 CTRG_01004 CTRG_00777 STP2 LEU3 UGA32 CTRG_03210 CTRG_02252 MSN4 ZCF19 CTRG_01895 ECM22 CTRG_05989 SFP1 ZCF1 HAL9 CTRG_02162 CTRG_05882
CTRG_04819 CTRG_05980 ECM14 GAL7 SEF2 CTRG_00201 CTRG_03693 CTRG_00451 CTRG_00844 WOR4 CTRG_00005 CTRG_05469 HRT1 ZNC1 CTRG_00121 CTRG_02546 CZF1 RME1 FBA1 TRY4 CTRG_02943 FGR15 CTRG_02389 STP1 PUT3
CTRG_01379 RPO21 CTRG_04782 ARG83 GLO2 AGE1 ZCF24 AMS1 DBF4 CTRG_04770 LAP41 ZCF4 CTRG_00895 CTRG_00667 CAS5 CTRG_05751 CTRG_00340 CTRG_04069 CTRG_05081 WOR2 CTRG_01745 CTRG_05834 AKR1 CTRG_02851 UGA33
GLN3 MET6 CTRG_02241 CTRG_00573 CTRG_05051 CTRG_02111 CTRG_05197 CTRG_00126 CTRG_01242 MRR2 CTRG_02369 CTRG_05934 CTRG_03380 ADAEC ADH5 CTRG_03077 VPS36 CTRG_06067 CTRG_05961 ZCF25 FGR27 CTRG_02419 CTRG_03834 SEC24 CTRG_02295
CTRG_05288 SET3 CTRG_04592 TFB3 PZF1 LYS14 CTRG_04500 ZCF3 CTRG_01959 ASG1 CTRG_01084 RIM101 LYS143 RGT1 CTRG_04858 STB5 SEC23 PEX2 CTA4 STE23 AGE2 VPS8 CTRG_06035 CTRG_01189 ZCF31
NCE103 CTRG_03064 CTRG_02136 CTRG_01595 CTRG_00767 CTRG_01365 CTRG_00008 CTRG_04761 CTRG_01556 CTRG_03961 CTRG_04313 SUA72 CTRG_02010 CTRG_00580 CTRG_03016 CTRG_01653 CTRG_03662 MAS1 ZCF14 CTRG_04115 CTRG_02769 CTRG_01279 PAN3 CTA7 CTRG_01134
CTRG_02797 CTRG_01933 ZCF8 PEX12 CTRG_00920 CTRG_01137 CTRG_02627 SFU1 CTRG_02866 PHO23 CRZ2 APE2 CTRG_03283 CTRG_02872 CTRG_01543 NAM7 UBR1 ZCF29 RAD16 RPC11 CTRG_03720 MRF1 TRY3 RPN4 CTRG_00443
CTRG_04898 ZCF23 CTRG_04509 APN1 CTRG_02271 CTRG_05602 CTRG_03281 OFI1 ARO80 ZCF39 VPS11 CTRG_05750 CTRG_00176 LKH1 CTRG_05107 GZF3 BRF1 CTRG_05079 IFE2 CTRG_02259 CTRG_06007 ZCF20 CTRG_00769 NRG1 CTRG_04009
LRG1 CTRG_00504 CTRG_02712 ZCF15 ZCF10 ZCF16 CTRG_05784 ZCF13 RPA12 CRZ1 POL2 SUA71 CTRG_04202 CTRG_01542 CTRG_02123 CTRG_01751

GO term: zinc ion binding
Binding to a zinc ion (Zn).
Identifier: GO:0008270
Synonyms: zinc binding; Zn binding
Parent terms: is a transition metal ion binding
